# mitotic nuclear membrane disassembly

Organism: Canis lupus familiaris
Source: Gene Ontology annotations
Aspect: biological process
Evidence codes: IEA electronic annotation

The mitotic cell cycle process in which the controlled partial or complete breakdown of the nuclear membranes during occurs during mitosis.

Genes annotated directly (2):
- CDK1 (cyclin dependent kinase 1): involved in, IEA
- DCTN1 (dynactin subunit 1): involved in, IEA

Identifier: GO:0007077
Synonyms: mitotic nuclear envelope breakdown
Parent terms: is a nuclear membrane disassembly; is a mitotic cell cycle process
